# Monoamine GPCRs

Organism: Homo sapiens
Source: Harmonizome dataset WikiPathways Pathways 2024
Set type: pathway
Association: protein-pathway associations from curated pathways
Measurement: association by literature curation

Genes (33):
- ADRA1A (adrenoceptor alpha 1A)
- ADRA1B (adrenoceptor alpha 1B)
- ADRA1D (adrenoceptor alpha 1D)
- ADRA2A (adrenoceptor alpha 2A)
- ADRA2B (adrenoceptor alpha 2B)
- ADRA2C (adrenoceptor alpha 2C)
- ADRB1 (adrenoceptor beta 1)
- ADRB2 (adrenoceptor beta 2)
- ADRB3 (adrenoceptor beta 3)
- CHRM1 (cholinergic receptor muscarinic 1)
- CHRM2 (cholinergic receptor muscarinic 2)
- CHRM3 (cholinergic receptor muscarinic 3)
- CHRM4 (cholinergic receptor muscarinic 4)
- CHRM5 (cholinergic receptor muscarinic 5)
- DRD1 (dopamine receptor D1)
- DRD2 (dopamine receptor D2)
- DRD3 (dopamine receptor D3)
- DRD4 (dopamine receptor D4)
- DRD5 (dopamine receptor D5)
- HRH1 (histamine receptor H1)
- HRH2 (histamine receptor H2)
- HTR1A (5-hydroxytryptamine receptor 1A)
- HTR1B (5-hydroxytryptamine receptor 1B)
- HTR1D (5-hydroxytryptamine receptor 1D)
- HTR1E (5-hydroxytryptamine receptor 1E)
- HTR1F (5-hydroxytryptamine receptor 1F)
- HTR2A (5-hydroxytryptamine receptor 2A)
- HTR2B (5-hydroxytryptamine receptor 2B)
- HTR2C (5-hydroxytryptamine receptor 2C)
- HTR4 (5-hydroxytryptamine receptor 4)
- HTR5A (5-hydroxytryptamine receptor 5A)
- HTR6 (5-hydroxytryptamine receptor 6)
- HTR7 (5-hydroxytryptamine receptor 7)

Link: https://www.wikipathways.org/pathways/WP58.html
